GO term: branched-chain amino acid metabolic process
Species: Danio rerio
Database: Gene Ontology annotations
Description: The chemical reactions and pathways involving amino acids containing a branched carbon skeleton, comprising isoleucine, leucine and valine.
Identifier: GO:0009081
Synonyms: branched chain family amino acid metabolism
Parent terms: is a amino acid metabolic process; is a carboxylic acid metabolic process
Child terms with annotated genes: L-leucine metabolic process (2); branched-chain amino acid catabolic process (4)
Aspect: biological process
Evidence codes: IEA electronic annotation

Genes annotated directly (1):
- bcat2 (branched chain amino acid transaminase 2): involved in, IEA

Further genes annotated to more specific terms (4):
- hibch (3-hydroxyisobutyryl-CoA hydrolase)
- hmgcll1 (3-hydroxy-3-methylglutaryl-CoA lyase like 1)
- si:ch211-198n5.11 (si:ch211-198n5.11)
- slc25a44a (solute carrier family 25 member 44a)
